Organism: Homo sapiens
Source: Enrichr library Enrichr Submissions TF-Gene Coocurrence
Set type: genes that most often occur with a transcription factor in gene lists submitted by users
Resource: http://amp.pharm.mssm.edu/Enrichr

Genes (299):
ABLIM1, PDZRN3, ITGA4, TRIB2, NRG1, ANKRD44, COL12A1, ITGA6, SORCS2, AURKB, SOX5, ALCAM, ROBO2, PDZD2, MAN1C1, LMO7, RBMS3, PMEPA1, RUNX1, CACNA1C, SORL1, NTRK2, ITPR1, DUSP6, MLF2,
EBF1, AHNAK, PTPRM, PHACTR1, FOXP1, MAST4, SVEP1, CCN2, KCNQ5, RGS2, DDR2, SPOCK1, AUTS2, JAG1, DOCK10, ADGRL2, NRP1, TRAF3, SLC4A4, FOS, MYLK, NAV2, BCL11B, VCAN, FYN,
ATXN1, PALLD, CDH13, SEMA6D, COL3A1, NUAK1, NTM, ZFHX3, PID1, NIBAN1, SOX4, PRG2, GAS7, ADAMTS1, ST3GAL1, MN1, SLIT2, EGR1, AKAP12, KIT, DOCK4, SULF1, PXDN, ZBTB20, FGFR2,
CACNA1A, SLIT3, FRMD4A, FLRT2, CACNA2D3, ARID5B, PLPP3, PLXNC1, MAF, KLF4, SERPINB8, RIPOR2, CNTNAP2, CCND1, MGLL, KIF26B, TGFBI, MEF2C, SYT1, NEDD4L, HECA, LPAR1, BHLHE40, IQGAP2, SATB1,
SEMA6A, NEGR1, PLXNA4, ANK3, TNC, FMNL2, RNF150, TXNIP, CELSR1, SRGAP3, NREP, PTP4A3, CAMK1D, ANK2, NRXN3, LIMCH1, RUNX1T1, ARHGEF3, TNS1, PRKCE, DST, COL5A2, TRPS1, KALRN, ARL4C,
MAML3, LTBP1, HIVEP3, BNC2, BACH2, IGF1R, THBS1, CAVIN2, SORBS2, CYFIP2, ELMO1, DCLK1, CXCL12, ITGA9, CADM1, DPYSL2, WNT5A, NCOA3, PAG1, PCDH7, DACH1, NEDD9, TIMP3, PLXNA2, BASP1,
EPHA3, EPHA4, AKT3, SGK1, NAV1, TGFBR3, TIAM1, ZBTB16, PLXDC2, FLNB, CREB5, GLI2, SOX6, SMAD3, DUSP4, DAPK1, PTPRN2, ZEB2, TGFB2, CLSTN2, PSD3, RELN, GSN, PDGFRA, MAFB,
GFRA1, NPR3, INHBA, CXCR4, ETS1, TNIK, ABCA1, LIFR, SEMA3C, LEF1, TOX, EPAS1, RALGPS2, CELF2, SDK1, LPP, XYLT1, TCF4, IRS1, ST6GAL1, CDKN1A, SLC8A1, LRIG1, NFIA, PRKCB,
DPP4, BCL2, MYC, TNS3, ENC1, RAP1GAP2, FGFR1, HOOK1, SERPINE2, FAT4, MRTFA, MTSS1, NRP2, RORA, NCALD, SYNE1, DLC1, KCNMA1, BCL11A, ID2, TENM4, FAT3, ANK1, VAV3, KLF12,
FHL1, ADAM12, PLCB1, PRICKLE1, CRISPLD2, CADPS2, THSD4, NDRG1, ITM2C, NRCAM, KCTD12, EFNB2, MECOM, PRKCA, MAP2, CDH11, ACKR3, STXBP6, ENPP2, CHD6, SULF2, PCDH9, RNF144A, MEIS2, CHST15,
TMTC1, TTC28, PDE4D, PDPK1, NBEA, UTRN, ADGRL3, PDE4B, SETBP1, GASK1B, PREX1, HHAT, EGFR, CHST11, NCAM1, NCKAP5, PIK3R1, PLCB4, SFRP1, COL5A1, FBN1, NFIB, DUSP1, FRY, ATP2B4,
CDK6, FN1, TGFBR2, CCND2, TSHZ3, MME, HECW2, GATA3, HDAC9, NAV3, TRIO, PBX1, MEIS1, ROBO1, IGFBP5, RGL1, JUN, NR2F2, ADAM19, PTPRD, ID3, CXCL10, INPP4B, SMIM29

Gene list: AFF3
